# nucleotidase activity

Organism: Macaca mulatta
Source: Gene Ontology annotations
Aspect: molecular function
Evidence codes: IEA electronic annotation

Catalysis of the reaction: a nucleotide + H2O = a nucleoside + phosphate.

Genes annotated directly (2):
- NT5C (5', 3'-nucleotidase, cytosolic): enables, IEA
- NT5M (5',3'-nucleotidase, mitochondrial): enables, IEA

Further genes annotated to more specific terms (12):
ACP3, ALPL, BPNT1, BPNT2, HDDC2, NT5C1A, NT5C1B, NT5C2, NT5C3A, NT5C3B, NT5DC4, NT5E

Identifier: GO:0008252
Parent terms: is a phosphatase activity
Child terms with annotated genes: 5'-nucleotidase activity (12); 3'-nucleotidase activity (3); 3'(2'),5'-bisphosphate nucleotidase activity (2)
